Compounds and their targets, Probes & Drugs
Organism: Homo sapiens

LY-292728: LTB4R (biochemical pActivity 9.12; cellular pActivity 8.92); LTB4R2 (biochemical pActivity 9.12; cellular pActivity 8.92)
SC-52569: LTB4R (biochemical pActivity 9.82)
LEUCETTAMIDINE: LTB4R (cellular pActivity 5.04)
LEUCETTAMINE A: LTB4R (cellular pActivity 5.46)
T-10430: LTB4R2 (agonist; biochemical pActivity 7.62; cellular pActivity 7.71)
PD020559: LTB4R2 (agonist; biochemical pActivity 8.14; cellular pActivity 8.85)
ZK-158252: LTB4R2 (antagonist; biochemical pActivity 6.0)
LY255283: LTB4R2 (antagonist; biochemical pActivity 6.55); LTB4R (antagonist; biochemical pActivity 6.6)
LTE4: LTB4R2 (biochemical pActivity 5.69); LTB4R (biochemical pActivity 5.63); DPEP1 (biochemical pActivity 8.82)
ONO 4057: LTB4R2 (biochemical pActivity 5.92)
PD093966: LTB4R2 (biochemical pActivity 6.0)
HETE-8(R ): LTB4R2 (biochemical pActivity 6.0)
HETE-20: LTB4R2 (biochemical pActivity 6.0)
LTB4: LTB4R2 (biochemical pActivity 6.68); LTB4R (biochemical pActivity 7.81)
PD094098: LTB4R2 (biochemical pActivity 6.72)
HETE-15(S): LTB4R2 (biochemical pActivity 6.76)
PD094100: LTB4R2 (biochemical pActivity 7.64); LTB4R (biochemical pActivity 9.27)
PD212473: LTB4R2 (cellular pActivity 6.25)
PD021027: LTB4R2 (partial agonist; biochemical pActivity 7.52)
US20160326143, 3: LTC4S (biochemical pActivity 6.83)
US20160326143, 50: LTC4S (biochemical pActivity 7.12)
US20160326143, 28: LTC4S (biochemical pActivity 7.17)
US20160326143, 38: LTC4S (biochemical pActivity 7.51)
compound 39 [PMID: 23623673]: LTC4S (inhibitor; biochemical pActivity 5.52); PTGES (inhibitor; biochemical pActivity 8.39; cellular pActivity 7.94)
example 36 [WO2016177845]: LTC4S (inhibitor; biochemical pActivity 8.05)
TK05: LTC4S (inhibitor; biochemical pActivity 8.22)
AZD9898: LTC4S (inhibitor; biochemical pActivity 9.54; cellular pActivity 8.48)
alpha-D-Fucopyranose: LTF (inhibitor)
Dopamine lutine: LTF (inhibitor)
PD095829: LUXN (biochemical pActivity 5.54)
PD101872: LUXP (biochemical pActivity 4.66)
GALLACETOPHENONE: LUXP (biochemical pActivity 4.68)
Gallic aldehyde: LUXP (biochemical pActivity 4.92)
PD002163: LUXP (biochemical pActivity 5.4)
(4-Benzyloxybenzene)boronic acid: LUXP (biochemical pActivity 5.4); LUXQ (biochemical pActivity 5.4)
PD218518: LUXP (biochemical pActivity 5.4); LUXQ (biochemical pActivity 5.4)
OHHL: LUXR (biochemical pActivity 5.52); LASR (biochemical pActivity 4.4)
PD095841: LUXR (biochemical pActivity 5.7)
N-Phenylacetyl-L-homoserine lactone: LUXR (biochemical pActivity 6.22)
N-[(3S)-2-Oxothiolan-3-yl]octanamide: LUXR (biochemical pActivity 6.89)
